# oocyte development

Organism: Bos taurus
Source: Gene Ontology annotations
Aspect: biological process
Evidence codes: IEA electronic annotation; ISS sequence or structural similarity

The process whose specific outcome is the progression of an oocyte over time, from initial commitment of the cell to its specific fate, to the fully functional differentiated cell.

Genes annotated directly (4):
- A0AAA9T7D1: involved in, IEA
- MEIOC (meiosis specific with coiled-coil domain): involved in, IEA
- NPPC (natriuretic peptide C): involved in, IEA
- ZP3 (zona pellucida glycoprotein 3): involved in, ISS

Further genes annotated to more specific terms (18):
A0A3Q1MGV5 DCAF13 EDN1 EDNRA KMT2D MOS PABPC1L PGRMC1 PLD6 RAB24 TDRD1 TDRD5 TDRD6 TDRD7 TDRKH WASHC5 YTHDF2 ZAR1L

Identifier: GO:0048599
Parent terms: is a germ cell development; part of oocyte differentiation
Child terms with annotated genes: oocyte growth (2); oocyte maturation (11); oocyte construction (6)
